# 3-beta-hydroxysteroid dehydrogenase deficiency

Organism: Homo sapiens
Source: Enrichr library Rare Diseases AutoRIF Gene Lists
Set type: genes associated with a disease
Resource: https://amp.pharm.mssm.edu/geneshot/

Genes (19):
- TES (testin LIM domain protein)
- HSD17B2 (hydroxysteroid 17-beta dehydrogenase 2)
- HSD3B1 (hydroxy-delta-5-steroid dehydrogenase, 3 beta- and steroid delta-isomerase 1)
- HSD3B2 (hydroxy-delta-5-steroid dehydrogenase, 3 beta- and steroid delta-isomerase 2)
- HSD3B7 (hydroxy-delta-5-steroid dehydrogenase, 3 beta- and steroid delta-isomerase 7)
- SHBG (sex hormone binding globulin)
- CYP11A1 (cytochrome P450 family 11 subfamily A member 1)
- INSC (INSC spindle orientation adaptor protein)
- POMC (proopiomelanocortin)
- CYP17A1 (cytochrome P450 family 17 subfamily A member 1)
- CYP11B1 (cytochrome P450 family 11 subfamily B member 1)
- CGA (glycoprotein hormones, alpha polypeptide)
- HLA-B (major histocompatibility complex, class I, B)
- LCT (lactase)
- CD46 (CD46 molecule)
- DR1 (down-regulator of transcription 1)
- CRH (corticotropin releasing hormone)
- AMH (anti-Mullerian hormone)
- TANK (TRAF family member associated NFKB activator)
